Organism: Homo sapiens
Source: ChEA3 tissue library, hematopoietic
Content: genes co-expressed with the factor in samples of this tissue

Co-expressed genes (300):
RP11-317F20.2, SAPCD2P4, ATP6V1E2, MIX23P1, ERP27, RP11-316K19.3, RP11-281J9.1, RP11-760D2.4, AC005017.2, UTP3, GLUD1P2, AC004019.10, RP1-28C20.1, AC079807.1, TSPAN33, KDM7A, REXO2, NMBR, SMAD1, SESN1, ABCC11, RP11-496H1.1, KRT18P41, ZNF91, CASP3P1,
GLI2, AC007906.1, RP11-493L12.6, H3-3B, FIP1L1, ATP1B3P1, CYTH3, ARGFXP1, RP4-545C24.5, SLC8B1, RPSAP2, NCOA2, AC104698.2, SEC63, DMAC2L, EIF4BP2, RP11-665E10.3, CD99L2, RP4-800G7.3, RP11-5P22.1, TBC1D23, YPEL5P3, ACYP1, HSPA2, FCF1P5,
RP4-560B9.4, ROCK1, RAB33B, CFL1P1, TMIE, RP11-416A17.1, ACTBP9, CYP2T3P, NPAP1P2, APOL2, RAG1, LRRC70, RP11-598O12.1, SALL2, RPL23AP22, ZBTB44, PM20D2, CCDC60, HSD17B4, ZNF725P, RP11-762I7.5, C1orf52, LGMNP1, EFR3A, ECHS1,
RP11-460G11.2, RPL7AP15, GOLGA3, KLK7, EIF2AK3, ACSM5, OR8D1, DRC5, USP30, GSTM3, RPL18P11, LDC1P, KAT5, PPP1R42, SMIM10L1, TPM3P2, RP11-72H11.1, RPL23AP38, CACNA1S, RAB5IF, DYRK3, SNHG32, LCN9, ALOX15B, TMEM18,
RP11-395I6.1, MZB1, FAM3C, DUSP10, RP11-68D16.1, ABCD3, ACTBP7, IGFL2, AC019097.7, TSGA10IP, EIF4BP3, RP11-43F13.1, HAAO, BACH2, MTATP6P26, RP11-719N22.1, HDIP1, KCTD2, APOA2, NVL, PSKH2, SNRPB2, AC244489.1, TAPT1, HLA-DMA,
EIF4A1P8, SSX4, SSX4B, TMEM11, ST8SIA3, CTB-147C22.3, FARP1, GNG11, RP11-435P24.2, AC005795.1, BUD31, TCP1P1, NRF1, NPIPA8, CEP85, AVPR1B, TRIM32, ZNF101, SIM1, RP4-738P11.4, ERMAP, LAMA1, DOCK7, PRRC2B, PIGZ,
RP11-209A2.1, ATP6V1G1P3, GUCD1, NEURL3, RP11-452D2.2, RPL19P18, ODAD2, YOD1, TMPRSS11B, USF1, RPP38, TMOD4, RPL23AP44, OSBPL10, RP5-928E24.4, RP11-597G23.1, GAS2L1, RP11-90H3.1, PSMB8, RPL7AP30, RP11-342F17.2, RP11-119D9.4, RP11-219G10.1, RPL32P33, KRT8P45,
ARMH1, RPSAP36, OGFRL1, RAB18, VANGL2, ZNF671, ZNF557, RP11-468O2.1, BTG3, OR8B7P, TPM3P8, RPL23AP35, TECPR1, TMEM130, MED15P9, CTBP1, UTP23, RP11-341D18.2, ZNF599, RP11-728C8.1, HECA, RNASE10, GALNT9, ACAD8, MTCO3P29,
PSMD12P1, TMEM63A, RP11-586K12.13, RNF111, CNTN5, RP13-444K19.1, CLIC6, RP11-454P7.3, GLYATL1B, RBM39, NECAP1P1, FGF22, DTD2, ACE, BCAM, AC090154.1, RPS15P9, RP1-179N16.3, KCNG1, NPY6RP, IRF9, KRT8P8, PLAG1, EIF4BP7, SDR39U1,
VENTXP4, RPS15AP17, RNF215, XXBAC-BPG111L9.8, RP11-665C16.1, GPSM1, BRF1, SLC5A12, RBP1, UBE2W, BSPRY, NEIL2, AC005752.10, DRC11, NACA3P, AP4B1, NRIP2, RP11-809N15.3, RPS7P5, RP11-618N24.1, BCLAF3, ATP6AP1L, CDH15, PLEKHG4B, RAX2,
STKLD1, SCG3, ENTPD3, H3-5, RP11-242C24.2, OR4E2, OR9G3P, AC003002.4, ASGR1, MYOM1, A1BG, RP11-405A12.1, CHST6, ANKRD10, MCRIP2P1, FEM1A, RASGRP1, IDSP1, KLHL28, CYP2T1P, RP11-216M21.1, BBOX1, TXNP3, GTF2IP14, PLEKHA4,
PI4KAP2, SLC9C2, PDCL3P4, ANKS4B, RP11-297L17.6, ARIH2, OTUD7B, FAM163A, WNK2, VASH2, P2RX6, SCARB2, B3GAT1, RPS15AP5, GORASP1, CEP15, CYB561, AS3MT, CRB2, SPINK13, ANKK1, WDR13, GTF2IP5, FAM53C, RP11-2G17.1

Transcription factor: ZNF337 (zinc finger protein 337)
